Organism: Homo sapiens
Source: miEAA, GO Annotations indirect mature

microRNAs (38):
hsa-miR-1247-3p, hsa-miR-1277-5p, hsa-miR-1305, hsa-miR-190a-3p, hsa-miR-218-5p, hsa-miR-3192-5p, hsa-miR-3606-3p, hsa-miR-3689d, hsa-miR-369-3p, hsa-miR-374a-5p, hsa-miR-374b-5p, hsa-miR-377-5p, hsa-miR-3924, hsa-miR-410-3p, hsa-miR-423-5p, hsa-miR-4422, hsa-miR-5011-5p, hsa-miR-513a-3p, hsa-miR-513c-3p, hsa-miR-548ac, hsa-miR-548bb-3p, hsa-miR-548d-3p, hsa-miR-548e-5p, hsa-miR-548h-3p, hsa-miR-548z,
hsa-miR-550b-3p, hsa-miR-5580-3p, hsa-miR-5689, hsa-miR-5692b, hsa-miR-5692c, hsa-miR-6086, hsa-miR-6134, hsa-miR-627-3p, hsa-miR-6799-5p, hsa-miR-6851-5p, hsa-miR-6880-5p, hsa-miR-7847-3p, hsa-miR-877-5p

microRNA set: regulation of nuclear-transcribed mRNA catabolic process, deadenylation-dependent decay (GO:1900151)
